Organism: Homo sapiens
Source: miEAA, NPInter mature

microRNAs (42):
hsa-miR-10a-3p, hsa-miR-1246, hsa-miR-1257, hsa-miR-127-3p, hsa-miR-1322, hsa-miR-143-3p, hsa-miR-181b-3p, hsa-miR-182-3p, hsa-miR-190b-5p, hsa-miR-214-3p, hsa-miR-29b-2-5p, hsa-miR-302a-3p, hsa-miR-302d-3p, hsa-miR-3148, hsa-miR-3188, hsa-miR-3199, hsa-miR-328-3p, hsa-miR-340-3p, hsa-miR-362-3p, hsa-miR-373-3p, hsa-miR-376a-5p, hsa-miR-378c, hsa-miR-382-3p, hsa-miR-421, hsa-miR-4262,
hsa-miR-4264, hsa-miR-4770, hsa-miR-487a-3p, hsa-miR-500b-5p, hsa-miR-520a-3p, hsa-miR-520d-3p, hsa-miR-541-3p, hsa-miR-543, hsa-miR-548c-3p, hsa-miR-578, hsa-miR-603, hsa-miR-6088, hsa-miR-616-3p, hsa-miR-761, hsa-miR-874-3p, hsa-miR-875-3p, hsa-miR-940

microRNA set: OSBPL2
